microRNA set: Dusp22
Species: Mus musculus
Database: miEAA, miRTarBase mature

microRNAs (1):
- mmu-miR-297a-5p
